GO term: formate transport
Species: Rattus norvegicus
Database: Gene Ontology annotations
Description: The directed movement of formate into, out of or within a cell, or between cells, by means of some agent such as a transporter or pore.
Identifier: GO:0015724
Parent terms: is a monocarboxylic acid transport
Aspect: biological process
Evidence codes: ISO sequence orthology

Genes annotated directly (1):
- Slc26a6 (solute carrier family 26 member 6): acts upstream of or within, ISO | involved in, ISO
